microRNA set: chr10 12934122 12934193
Species: Gallus gallus
Database: miEAA, miRBase Cluster precursor

microRNAs (2):
gga-mir-9-3 gga-mir-9b-1
